# beta-alanine biosynthetic process

Organism: Caenorhabditis elegans
Source: Gene Ontology annotations
Aspect: biological process
Evidence codes: IBA biological aspect of ancestor; IDA direct assay; IEA electronic annotation

The chemical reactions and pathways resulting in the formation of beta-alanine (3-aminopropanoic acid), an achiral amino acid and an isomer of alanine. It occurs free (e.g. in brain) and in combination (e.g. in pantothenate) but it is not a constituent of proteins.

Genes annotated directly (2):
- dpyd-1 (Dihydropyrimidine dehydrogenase): involved in, IEA
- upb-1 (Beta-ureidopropionase): involved in, IDA PMID:20840592; IBA

Identifier: GO:0019483
Synonyms: beta-alanine anabolism; beta-alanine biosynthesis; beta-alanine formation; beta-alanine synthesis
Parent terms: is a amino acid biosynthetic process; is a non-proteinogenic amino acid biosynthetic process
